Organism: Gallus gallus
Source: Gene Ontology annotations
Aspect: biological process
Evidence codes: IBA biological aspect of ancestor; IEA electronic annotation

Genes annotated directly (2):
- GMDS (GDP-mannose 4,6-dehydratase): involved in, IBA; IEA
- SLC35C1 (solute carrier family 35 member C1): involved in, IEA

GO term: 'de novo' GDP-L-fucose biosynthetic process
The chemical reactions and pathways resulting in the formation of GDP-L-fucose from GDP-D-mannose via GDP-4-dehydro-6-deoxy-D-mannose, requiring the functions of GDP-mannose 4,6-dehydratase (EC:4.2.1.47) and GDP-L-fucose synthase (EC:1.1.1.271).
Identifier: GO:0042351
Synonyms: 'de novo' GDP-L-fucose anabolism; 'de novo' GDP-L-fucose biosynthesis; 'de novo' GDP-L-fucose formation; 'de novo' GDP-L-fucose synthesis; GDP-L-fucose biosynthesis, de novo pathway; GDP-L-fucose biosynthetic process, de novo pathway
Parent terms: is a GDP-mannose metabolic process; is a GDP-L-fucose biosynthetic process
